Organism: Homo sapiens
Source: miEAA, miRWalk GO mature

microRNAs (29):
- hsa-miR-1-3p
- hsa-miR-122-5p
- hsa-miR-125a-5p
- hsa-miR-125b-5p
- hsa-miR-148b-3p
- hsa-miR-155-5p
- hsa-miR-16-5p
- hsa-miR-17-5p
- hsa-miR-186-5p
- hsa-miR-18a-5p
- hsa-miR-192-5p
- hsa-miR-199b-5p
- hsa-miR-19b-3p
- hsa-miR-20a-5p
- hsa-miR-21-5p
- hsa-miR-215-5p
- hsa-miR-296-5p
- hsa-miR-29b-3p
- hsa-miR-30a-5p
- hsa-miR-335-5p
- hsa-miR-33a-5p
- hsa-miR-34a-5p
- hsa-miR-365a-3p
- hsa-miR-375-3p
- hsa-miR-504-5p
- hsa-miR-590-3p
- hsa-miR-744-5p
- hsa-miR-92a-3p
- hsa-miR-98-5p

microRNA set: GO0060068 vagina development
